Organism: Candida albicans SC5314
Source: Gene Ontology annotations
Aspect: biological process
Evidence codes: IMP mutant phenotype

Genes annotated directly (1):
- HSP70 (Hsp70 family chaperone): acts upstream of or within, IMP PMID:38247818

Further genes annotated to more specific terms (4):
PHO84 SCH9 RCA1 NCE103

GO term: symbiont-mediated suppression of host defenses
A process in which a symbiont interferes with, inhibits or disrupts the normal execution of host defense(s) by active mechanisms that normally result in the shutting down of a host pathway. The host is defined as the larger of the organisms involved in a symbiotic interaction.
Identifier: GO:0044414
Synonyms: down regulation by symbiont of host defense response; down-regulation by symbiont of host defense response; downregulation by symbiont of host defense response; negative regulation by organism of defense response of other organism involved in symbiotic interaction; negative regulation by symbiont of host defense response; negative regulation of host defenses
Parent terms: is a symbiont-mediated perturbation of host defenses
Child terms with annotated genes: symbiont-mediated suppression of host resistance gene-dependent defense response (4)
